CORUM Protein Complexes
Organism: Homo sapiens
Source: Harmonizome
Proteins participating in complexes by manual literature curation

## Heterotrimeric complex (CCNT1, CDK9, GRN)
Genes: CCNT1, CDK9, GRN

## ITGA4-ITGB1-CD63 complex
A protein complex that consists of an alpha4-beta1 integrin complex bound to membrane protein CD63, a member of the tetraspan family. (Gene Ontology, GO_0070519)
Genes: CD63, ITGA4, ITGB1

## PML-SMAD2/3-SARA complex
Genes: PML, SMAD2, SMAD3, ZFYVE9

## PCNA-PAF complex
Genes: PCLAF, PCNA

## Profilin 1 complex
Genes: ACTG1, CLTC, HSPA8, PFN1, TUBB2B, VCP

## PCNA-MLH1-PMS1 complex
Genes: MLH1, PCNA, PMS1

## Farnesyltransferase
Genes: FNTA, FNTB

## ITGA6-ITGB4-Laminin10/12 complex
Genes: ITGA6, ITGB4, LAMA5, LAMB1, LAMB2, LAMC1

## Kir3.2 homotetramer complex
Genes: KCNJ6

## Mad-Max-mSin3a complex
A transcriptional repressor complex that contains a heterodimer of the bHLH-ZIP proteins Mad and Max, plus mSin3A, a homolog of the yeast Sin3p. (Gene Ontology, GO_0070439)
Genes: MAX, MXD1, SIN3A

## BCL6-HDAC4 complex
Genes: BCL6, HDAC4

## UTM-SGCE-DAG1-CAV1-NOS3 complex
Genes: CAV1, DAG1, NOS3, SGCE, UTRN

## BRAF-MAP2K1-MAP2K2-YWHAE complex
Genes: BRAF, MAP2K1, MAP2K2, YWHAE

## Slam-SAP complex
Genes: SH2D1A, SLAMF1

## CDK4-CCND1 complex
Genes: CCND1, CDK4

## JUN-TCF4-CTNNB1 complex
Genes: CTNNB1, JUN, TCF4

## IPO13-RAN-EIF1AX complex
Genes: EIF1AX, IPO13, RAN

## STAT6-p100-RHA complex
Genes: DHX9, SND1, STAT6

## ITGA4-ITGB1-THBS1 complex
A protein complex that consists of an alpha4-beta1 integrin complex bound to thrombospondin-1. (Gene Ontology, GO_0071069)
Genes: ITGA4, ITGB1, THBS1

## ITGAV-ITGB3-THBS1 complex
A protein complex that consists of an alphav-beta3 integrin complex bound to thrombospondin. (Gene Ontology, GO_0070017)
Genes: ITGAV, ITGB3, THBS1

## SRC-1 complex
Genes: CREBBP, NCOA1, NCOA2, RO60

## PIAS3-SMAD3-P300 complex
Genes: EP300, PIAS3, SMAD3

## RNF11-SMURF2-STAMBP complex
Genes: RNF11, SMURF2, STAMBP

## RANBP1-RAN-KPNB1 complex
Genes: KPNB1, RAN, RANBP1

## DAXX-DNMT1-DMAP1 complex
Genes: DAXX, DMAP1, DNMT1

## Girdin homo-oligomer complex
Genes: CCDC88A

## TAF4-TAF12 subcomplex of TFIID complex
Genes: TAF12, TAF4

## Pax7-HMT complex
Genes: ASH2L, KMT2B, PAX7, WDR5

## TCF4-CTNNB1-EP300 complex
Genes: CTNNB1, EP300, TCF4

## Lef1-Tle1-Ctnnb1 complex
Genes: CTNNB1, LEF1, TLE1

